Disease: Skin squamous cell carcinoma metastatic
Species: Homo sapiens
Database: DisGeNET, all sources
UMLS: C4087141
Class: Neoplastic Process

Score below 0.1, mostly text-mined (8):
CDKN2A, EGFR, HOXB7, TP53, CD274, BRAF, PDCD1, HERC2
